microRNA set: DAXX
Species: Homo sapiens
Database: miEAA, NPInter mature

microRNAs (1):
- hsa-miR-1306-3p
